# RP11-2B6.2

Organism: Homo sapiens
Source: LncTarD

Positively regulated targets (1):
- ISG: Lupus nephritis, cancer progression(+); PMID 31130957
